Organism: Homo sapiens
Source: Probes & Drugs

Targets (8):
- ALDH1A1 (aldehyde dehydrogenase 1 family member A1): biochemical pActivity 4.75
- ALOX15 (arachidonate 15-lipoxygenase): biochemical pActivity 4.6
- ATM (ATM serine/threonine kinase): biochemical pActivity 4.65
- FFP: biochemical pActivity 4.35
- LMNA (lamin A/C): biochemical pActivity 4.9
- MAPT (microtubule associated protein tau): biochemical pActivity 4.65
- RORC (RAR related orphan receptor C): biochemical pActivity 6.3
- TP53 (tumor protein p53): biochemical pActivity 5.0

Compound: FURAZOLIDONE
